RPL41
Homo sapiens, miEAA, NPInter precursor

microRNAs (4):
hsa-mir-150 hsa-mir-191 hsa-mir-222 hsa-mir-6766
